negative regulation of autophagosome maturation
Homo sapiens, miEAA, miRPathDB GO Biological process mature

microRNAs (2):
hsa-miR-331-3p, hsa-miR-484
